Organism: Homo sapiens
Source: Harmonizome dataset Reactome Pathways 2014
Set type: pathway

Genes (16):
ALDH18A1, ASNS, GLS, GLS2, GLUD1, GLUL, GOT1, GOT2, GPT, GPT2, KYAT1, OAT, PHGDH, PSAT1, PSPH, PYCR1

Gene set: Amino acid synthesis and interconversion (transamination)
Link: http://www.reactome.org/PathwayBrowser/#/R-HSA-70614
